# stack

Organism: Homo sapiens
Source: Harmonizome dataset GeneRIF Biological Term Annotations
Set type: biological term
Association: gene-biological term associations from literature-supported statements describing functions of genes
Measurement: association by literature curation

Genes (7):
APP DMC1 GORASP1 GORASP2 HTT STING1 TP53
